Organism: Rattus norvegicus
Source: Rat Genome Database disease ontology annotations
Evidence codes: ISO sequence orthology

Genes annotated directly (2):
- Actb (actin, beta): ISO from OMIM; ISO from ClinVar PMID:10327243; ISO from ClinVar PMID:12325076
- Actg1 (actin, gamma 1): ISO from ClinVar PMID:25741868

Disease: Baraitser-Winter syndrome 1
A Baraitser-Winter syndrome that has material basis in heterozygous mutation in the ACTB gene on chromosome 7p22. A subset of patients have a larger deletion of chromosome 7p22 including the ACTB gene and additional variable genes, consistent with a contiguous gene deletion syndrome.
Identifier: DOID:0081112
Synonyms: BRWS1; iris coloboma with ptosis, hypertelorism, and mental retardation
Parent terms: is a autosomal dominant disease; is a Baraitser-Winter syndrome
